Organism: Homo sapiens
Source: miEAA, NPInter mature

microRNAs (2):
hsa-miR-103a-2-5p, hsa-miR-431-5p

microRNA set: LINC00505
